# PMC6428685-NIHMS1003476-supplement-Data S3.xlsx-MSC-Unnamed 0 MSC

Organism: Homo sapiens
Source: Enrichr library Rummagene transcription factors
Set type: gene sets mined from supplementary tables of open-access papers
Resource: https://rummagene.com/

Genes (64):
- ABCC4 (ATP binding cassette subfamily C member 4 (PEL blood group))
- AHR (aryl hydrocarbon receptor)
- AK5 (adenylate kinase 5)
- ARF6 (ARF GTPase 6)
- B4GALT1 (beta-1,4-galactosyltransferase 1)
- CAPG (capping actin protein, gelsolin like)
- CD46 (CD46 molecule)
- CD9 (CD9 molecule)
- CERCAM (cerebral endothelial cell adhesion molecule)
- CNIH3 (cornichon family AMPA receptor auxiliary protein 3)
- CST3 (cystatin C)
- CSTB (cystatin B)
- CTHRC1 (collagen triple helix repeat containing 1)
- CTSL (cathepsin L)
- CTSV (cathepsin V)
- CYP51A1 (cytochrome P450 family 51 subfamily A member 1)
- DHRS7 (dehydrogenase/reductase 7)
- ECM1 (extracellular matrix protein 1)
- EMP3 (epithelial membrane protein 3 (MAM blood group))
- ERMP1 (endoplasmic reticulum metallopeptidase 1)
- FUCA2 (alpha-L-fucosidase 2)
- GLRX (glutaredoxin)
- GRIA1 (glutamate ionotropic receptor AMPA type subunit 1)
- GSN (gelsolin)
- HEXB (hexosaminidase subunit beta)
- HPCAL1 (hippocalcin like 1)
- HSPA2 (heat shock protein family A (Hsp70) member 2)
- IFITM2 (interferon induced transmembrane protein 2)
- IFITM3 (interferon induced transmembrane protein 3)
- KLF6 (KLF transcription factor 6)
- L1CAM (L1 cell adhesion molecule)
- LEPR (leptin receptor)
- LIPG (lipase G, endothelial type)
- LRP11 (LDL receptor related protein 11)
- MAMDC2 (MAM domain containing 2)
- MAP3K7CL (MAP3K7 C-terminal like)
- MGLL (monoglyceride lipase)
- MPG (N-methylpurine DNA glycosylase)
- MSMO1 (methylsterol monooxygenase 1)
- NOG (noggin)
- NPY (neuropeptide Y)
- NTM (neurotrimin)
- PLOD3 (procollagen-lysine,2-oxoglutarate 5-dioxygenase 3)
- PROCR (protein C receptor)
- RAB27B (RAB27B, member RAS oncogene family)
- RCN3 (reticulocalbin 3)
- SERPINB7 (serpin family B member 7)
- SERPINE2 (serpin family E member 2)
- SFXN3 (sideroflexin 3)
- SHISA5 (shisa family member 5)
- SPON2 (spondin 2)
- SRPX (sushi repeat containing protein X-linked)
- SYNGR2 (synaptogyrin 2)
- TCEA3 (transcription elongation factor A3)
- TM7SF3 (transmembrane 7 superfamily member 3)
- TMEM132B (transmembrane protein 132B)
- TMEM43 (transmembrane protein 43)
- TMSB10 (thymosin beta 10)
- TPP1 (tripeptidyl peptidase 1)
- TRPV2 (transient receptor potential cation channel subfamily V member 2)
- VIM (vimentin)
- VKORC1 (vitamin K epoxide reductase complex subunit 1)
- VWA5A (von Willebrand factor A domain containing 5A)
- WNT5A (Wnt family member 5A)

Study: PMC6428685
